Organism: Gallus gallus
Source: Gene Ontology annotations
Aspect: biological process
Evidence codes: IEA electronic annotation; IMP mutant phenotype

Genes annotated directly (2):
- GATA4 (GATA binding protein 4): involved in, IEA
- OLFM1 (olfactomedin 1): involved in, IMP (occurs in atrioventricular canal) PMID:23264563

Further genes annotated to more specific terms (2):
ZFPM1, NOTCH1

GO term: atrioventricular valve formation
The developmental process pertaining to the initial formation of the atrioventricular valve from unspecified parts. This process begins with the specific processes that contribute to the appearance of the discrete structure and ends when the structural rudiment is recognizable.
Identifier: GO:0003190
Synonyms: AV valve formation
Parent terms: is a heart valve formation; part of atrioventricular valve morphogenesis
Child terms with annotated genes: mitral valve formation (2); tricuspid valve formation (1)
